# structural constituent of synapse-associated extracellular matrix

Organism: Homo sapiens
Source: Gene Ontology annotations
Aspect: molecular function
Evidence codes: IEA electronic annotation; ISS sequence or structural similarity

The action of a molecule that contributes to the structural integrity of the extracellular matrix of the perisynaptic space (the extracellular space adjacent to the synapse) and the synaptic cleft.

Genes annotated directly (2):
- HAPLN4 (hyaluronan and proteoglycan link protein 4): enables, ISS; IEA
- LAMB2 (laminin subunit beta 2): enables, IEA

Identifier: GO:0150043
Synonyms: extra-synaptic extracellular matrix structural constituent; structural constituent of extra-synaptic extracellular matrix; synapse-associated extracellular matrix structural constituent
Parent terms: is a extracellular matrix structural constituent
